Organism: Mus musculus
Source: Enrichr library TRANSFAC and JASPAR PWMs
Set type: genes with a predicted binding motif of a transcription factor near the promoter
Resource: http://jaspar.genereg.net/html/DOWNLOAD/

Genes (1751):
Kdelr3, Mia2, Rps27, Il1rn, H1f9, Mrgpre, C3, H2ab1, Tsfm, C2cd4c, Aspm, Eid2, Sec23ip, Serpinb3c, Rnf138, Jazf1, Lonp1, Slc9a1, Sumf1, Myb, Spata25, Brd2, Gxylt2, Rragb, Timm10b,
Tmed5, Slc25a45, Or14a258, Nhlrc4, Dcdc2a, Cd40, Slc22a2, Tcp10a, Dis3, LTO1, Rara, Gpbp1, Arhgap21, Rcan2, Tmem52, Lcn2, Nrl, F11, Cimap1b, Foxh1, Tfdp2, Ergic1, Cdt1, Nlrp6, Or10ac1, Dync1h1,
Slc60a2-ps1, Upk3a, Alkbh5, Msantd4, Top1mt, Mrpl46, Hilpda, Vat1l, Bnip3l, Exoc7, Erich3, Matn2, Tpmt, 1700030J22Rik, Sox6, Bcl9, Ccdc137, Cd300ld5, Vmn2r94, Vdac1, Or8k39, Tm7sf2, Ptcd3, Uts2r, Slc9a2,
Slc4a9, 4930486L24Rik, Gcsam, Tmed8, Dnaja1, Fzd9, Prtn3, Cdipt, Vmn1r15, Gm15107, Ptp4a2, Esd, Camk2n2, Plxnd1, Clca4c-ps, Cacna2d3, Zfy1, Tjap1, Rbfox3, Galnt9, Lacc1, Il1r1, Cfb, Poglut1, Or8g17,
Shc2, Pfdn6, Myg1, Tmie, Phactr1, Rhod, Cops9, Gnptg, Ssx2ip, Brsk2, Med30, Gm13275, Hmga1b, Bsph2, Rab19, Thnsl1, Il17re, S100z, Ube2h, Pdcd2, Cisd1, Tmem88, Gatad2b, Scml2, Renbp,
Tyr, Rab17, Dera, Tgm6, Dip2c, Panx1, Aldoart1, H1f0, Rcn1, 4930544D05Rik, Or5au1, Rspo1, Fmn1, Mndal, Mei1, Zfyve21, Mepce, Tmem236, Tra2a, Tnfrsf22, Ptpmt1, Taar7a, Ugp2, Tmem63b, Inka1,
Cc2d2a, Zfp260, Glb1, Fat4, Ces2a, Samd4, Slc6a14, Srcin1, Slitrk3, Clca2, Rasgrp2, Arhgef5, Clic3, Nfil3, Eif1ad, Ajm1, Uts2, Dalrd3, Tgfbi, Dusp28, Tshz1, Cyp39a1, Il33, Plxnb2, Fam110a,
Adam2, Nptx2, Grwd1, H1f7, Ints8, Pcbp2, Apol7c, Crk, Plppr1, Epc2, Nup88, Or1n2, Defb1, Xpnpep2, Smc5, Myd88, Prss1l, Sipa1l1, Mki67, Ptgr2, Cenpe, Hoxb5, Mageb16, Pkig, Fnbp1,
Tnfsf15, Msi1, Or5ac21, Tgif1, Nrep, Col4a3, Stox2, Gm815, Dlec1, Arhgap45, Cyb5r2, Kcnt1, Cmpk1, Tspan2, Ank1, Zbtb3, Sirt2, Wfdc18, Wbp2nl, Foxi2, Gm94, Uqcrc1, Lgsn, Dop1b, Phyh,
Ctdnep1, Brinp2, Rhoq, Capza1, Naca, Troap, Hpse2, Sir2l1, Maged1, Rflna, Ltb4r2, Gm15080, Ttbk2, HIST1H2AP, Kmt5b, Gpd1, Angpt4, Or12j2, Pex11a, Rhbdf1, Trpv1, Notum, Mprip, Or13a21, Or51h5,
Polr2f, Adamts13, Xbp1, Akr1c12, Il17c, Platr26, Ncf1, Or56b1b, Ugt8a, Lrp6, Elp5, Nags, Slc10a4, Mix23, Catsper1, Mov10, Rxrb, Alad, Ubxn1, Dynlt3, Tuft1, Cpne6, Gm5134, Trhr2, Bscl2,
Catsperd, Rfk, Fa2h, Pcgf3, Mtif2, Pitpnm3, Rpl7a, Abhd5, Emc8, Zfp689, Cimap3, Eif1b, Orm1, Mt4, Clec4b2, Lepr, Mttp, Dph1, Surf6, Fam53b, Alox12, Mrgprh, Nfkbie, Csf2ra, A4galt,
Cpsf4l, Lenep, Krtap6-5, Rcc2, Nlrp1a, Or8g4, Gsc, Aoc1l2, Vav1, Zfp944, Rps6kl1, Lhx4, Zbtb2, Kcnj12, Gpd2, Gnas, Gpr3, Nkx2-4, Epb41l2, Kbtbd11, Mc2r, Srp54c, Pinlyp, Mastl, Zic5,
Tnfrsf13c, Cdc40, Fam107a, Micu1, Shroom3, Large2, Smpd1, Naa15, Arhgef4, Prok2, Prss1, Cdx2, Or8b47, Nnat, Ssb, Rbmxl1, Krtap16-1, Or8b56, Mrps11, Tecr, Ubash3b, Eif1, Cbs, Vmn1r73, Tekt1,
Zfp623, Fetub, Tubgcp4, Adamts16, Vrk2, Rbm39, Cbll1, Ccdc97, Ttll11, Slc22a7, Slc24a5, Cyp3a59, Cd59a, Lrmda, Rnf144a, Tnf, Irf6, Ca4, Vmn1r36, Cacul1, Mrpl12, Msi2, Ppp2r2c, Sall3, Ano3,
Hdac11, Pnmt, Oxct2a, Irag2, Derl1, Skint3, Nlrp3, Ikbkg, Stau1, Polrmt, Wdr93, Zfp174, Pkp1, Sco1, Tbx1, Cntnap3, Xrcc3, C80913, Grik3, Pih1d2, Pam, Suv39h2, Smyd1, Nf1, Muc4,
Flrt1, Mamdc2, Schip1, Fam47e, Nfkb1, Or1af1, Casz1, Rpain, AB099516, Zc3h18, Tor1aip2, Rasl12, Fgfr3, Slc6a18, Tmem89, Jarid2, Tmem229a, Or10u3, P3h4, Oxct2b, FAM47A-PS, Aff1, Ccdc122, 2410002F23Rik, Pacrgl,
Sdsl, Ceacam2, Mars2, Sh3kbp1, Dpep1, Tmprss2, Tmem242, Or56a4, Nsun6, Lhfpl3, Nrgn, Lrrc27, Arl2bp, Crybb2, Mboat1, Ptger2, Yrdc, U2af1l4, Cmtm4, Sltm, Ttc16, B3gnt4, Sp6, Cyp2f2, Zglp1,
Edn1, Tlcd4, Or11g2, Nrg4, Kpna2, Ggact, Pira4, Nxph2, Meikin, Eddm3b, Kansl1l, Ctnna3, Sall2, Rps27a, Hycc1, Kcnc2, Ipcef1, Stmn4, Atpsckmt, Il17ra, Lrtm2, Rubcn, Cct5, Rgs10, Crybb3,
Mrgprf, Ms4a7, Tbc1d10a, Col9a2, Gpr31c, Rps16, Trim56, Ar, Clec4b1, Igf2, Cimap1a, Nfs1, Lrrc14, Fkbpl, Fam178b, Rpl22, Gm5409, Tbkbp1, Tcp11, Tcp11x2, Ak8, Cpt1a, Arhgef17, Wdfy4, Tspan3, Utp15,
Dis3l, Sytl2, Erf, Nelfe, Cacna1c, Brpf3, Slc39a4, Dhrs13, Cyb5a, Adrb1, Fam124b, Tmprss13, Rnaseh2c, Fam187b, Slc26a4, F9, Cers4, Fhl5, Hsd17b6, Gabra1, Gli2, Wnk4, Fas, Ruvbl1, Etfb,
Vmn1r33, Rlim, Rabgap1l, Lsm11, Rps6ka5, Coa3, Asph, Kcnd3, Ccn3, Kcnj1, Maml2, Hoxa3, Cox6b2, Yipf4, Zfp46, Spin2c, Vps39, Kdm1b, Or8b1c, Cdk12, Zfp458, Oaf, Txndc17, Ccin, Bbs12,
Magi1, Bap1, Rab11fip3, Pde7a, Metap1d, Lama4, Or2p2, Myl6b, Swap70, Or2at4, Atp1b1, Accs, Rai2, Cyp2c23, Setdb1, Drc11, Inf2, Map4k2, Lpp, Fundc1, Sall4, Slc39a1, Yif1b, Acaa1a, Slc17a9, Tex261,
Atp6ap1, Ncstn, Zc3h12c, Septin10, Nfkbiz, Prnd, Pex14, Shroom2, Pop1, Camsap3, Btnl10, Hoxb3, Cym, Celf2, Mroh9, Ftl2-ps, Atoh1, Efr3a, Fads3, Lilra6, Septin4, Rreb1, Gcn1, Upk3bl, Keap1,
Fgfrl1, Adamtsl4, Krtap13-22, Igflr1, Dnajc30, Adam6b, Acap2, Tank, Morn4, Ina, Zfand2a, Cav3, Gsto1, Cd1d2, Defb12, Foxc2, Ocm, Wdr75, Mkrn3, Slc12a3, Glrb, Prdx5, Carnmt1, Kera, Cldn34c1,
Add2, Ddx56, Vps18, Tymp, Wtap, Tas2r144, Shisa2, Gdf2, Sfpq, Htatsf1, Vmn2r115, Tmed7, Cst9, Mlip, Arhgef25, Tnfsf14, B3gnt8, Rhbdd2, Syt1, Grin3a, Tmprss11d, Nupr2, Xab2, Camkk1, Oas1b,
Ndufc2, Ewsr1, Ptchd3, Bbc3, Cox4i1, Pira1, Tfcp2l1, Ankk1, Dyrk1a, Mfsd1, Btg2, Cpne9, Slc5a2, Acot12, 1700088E04Rik, Entpd3, Runx1, Bach2, Panx3, Ap2a1, Xrra1, Mdga2, Reps2, Dido1, Spmip6,
Aanat, Macroh2a2, Rcor2, Mmgt2, Enho, Riok3, Ssh2, Mettl16, Csn2, Elovl2, Disp3, Aipl1, C030006K11Rik, Odam, Cfap97d2, Rad51d, Fxr2, Tmed3, St3gal6, Atp2a1, Pacsin2, Trim3, Pgap1, Vmn1r84, Cenpw,
Ca3, BC021614, Ccl28, Tal2, Vangl2, Ces2g, Rrad, Trio, Bcl3, Rergl, Ocstamp, E2f2, Or5o1, Grk3, Vsir, Nxf3, Sema3b, Fcho2, Ap3d1, Ctsz, Mcmbp, Zw10, 1700016H13Rik, Get4, Acp1,
Gzmm, Akt2, Pex2, Fam219a, Hsf4, Naa50, Akap10, Lamp3, Wdr95, Ugt2b38, Majin, LOC100504232, Sult1c2, Emcn, Mab21l4, Far1, Commd6, Defb42, Ceacam10, Npbwr1, Fbxo25, Nqo2, Vmn1r231, Spib, Ifnar1,
Lrrfip1, Tsg101, Usp38, H2-M11, Agxt2, Usp35, Relb, Trpv4, Insm2, Gm10096, Ednrb, Gm15097, Rnd1, Ddx39b, Slc45a3, Cldn14, Rnf122, Tarbp2, Myog, Zmynd12, Ccr6, Zscan2, Nsd3, Tstd3, Or4a75,
Itpr1, Caskin2, Cd300ld3, Hoxa9, Calr, Pnma5, Dhx58, Mrap2, Lce1h, Luzp2, Kcnab2, Gprin1, Prr12, Rassf4, Sycp1, Kdm5b, Naa10, 1110034A24RIK, Ube2v1, Brox, Cwc27, Stx5a, Aak1, B3gnt5, Hmgcs1,
Krtap13-21, Rnf111, Psmb9, Trim15, Itpk1, Nherf1, Ush1c, Ppp6r1, Cdh15, Tmem123, Zfp536, Il3ra, Spire2, 3300002I08Rik, Agap2, Lce3a, Tcof1, Meis2, Rpl31, Mycbpap, Prdx4, Ca6, Hspg2, Dscc1, Adcy3,
Cln3, Oas1f, Nos2, Rassf9, Cd37, Lrfn2, Jak2, Skil, Nt5dc1, Vwc2l, Drc2, Tmsb10, Shkbp1, Lamc1, Ccnh, Adar, Pik3r1, Srek1ip1, Clhc1, Rab39b, Sema4a, Cd180, Kcnmb4, Gphn, Obox1,
Nod2, Oas1c, Bicdl2, Dip2b, Rimkla, Gm10439, Smim23, Akap13, Pcdhgb8, Tekt4, Vmn1r236, Clcn1, Sult1b1, Prrt2, Sp7, Defb13, Mcm4, Gstm6, Il18, Ppp1r3f, Prickle3, Zfp42, Sppl2c, Slc27a3, Plxdc2,
Bard1, Pcyox1, Birc5, Ndufb4, Cnppd1, Il1rap, Prss55, Slc6a19, Dusp1, Ttn, Pabir3, Ccnq, Dmxl2, Smim11, Mllt3, Gp5, Hyal4, Tnfaip2, Rxrg, Gpx7, Krt78, Igdcc3, Prss32, Tsc1, Ankrd44,
Hps6, Prlr, Myo10, Dema1, Tmprss11b, Lats1, Slc37a1, Gpx2, Ceacam9, Or51q1, Or2v2, Sec22a, Nt5c3, Phyhipl, Abca8a, Casp4, Bank1, Casp1, Gm5169, Vmn2r78, Cyp2j11, Tas2r138, Thra, Brme1, Gsdma2,
Ftdc1, Lilrb4b, Aga, Il2ra, Gldn, Tbck, Mlph, Tatdn1, Pcx, Tmco5a, Ly9, Bsdc1, Chac1, Tmem217, Xaf1, Ctps1, Fam209, Zic2, Chpf2, Galnt13, Gem, Ppp1r16a, Sav1, Hmgb1, Hs3st6,
Tssc4, Bst2, Fgr, 2810459M11Rik, Dact2, Nr5a2, Trmt5, Klk8, Gm8817, Clec4a1, Pcdh20, Mis18a, Oxld1, Atp8b5, Pigv, Rrp36, Arhgap32, Slc29a1, Arln, Pkp3, Kncn, Slc10a4-ps, Tnpo1, Matcap1, Lmna,
Pde8b, Arl16, Fgfr2, Rab12, Tmc4, Vmn2r102, Pabir2, Gpbar1, Fstl4, AF251705, Pkib, Nuak2, Or52z12, Ints2, Ggn, Zfp560, Kcnn1, Alx4, Glb1l2, 2310022B05Rik, Cimip2b, Penk, Olfm3, Adm2, Actr3b,
F13a1, Spaca5, Ppcs, Rbbp8, Rad23b, Ttyh2, Pde2a, Bco1, Nin, Cdo1, Ndn, Pnpla1, Vmn2r120, Prb1b, Ecscr, Ndufa13, Igfals, Dll1, Adamts14, Or51a43, Art4, Tnmd, Muc20, Plec, Elavl4,
Rlbp1, Tshb, Fam187a, Cfap221, Tcte2, Cfap161, Ric8a, Krtap3-2, Zscan22, Zdhhc11, Lurap1, Galnt10, Slc7a2, Rnase13, Kdm6a, Fgf17, Rpa3, Sfrp2, Pdgfrl, Timcc, Or6c215, BC003965, Gsap, Rae1, Phlda1,
Tnfaip8l1, Ints11, Gm9104, Krt32, Tcp10c, Parpbp, Sec16b, Capn11, Lipe, Rasgef1b, Stradb, S100a14, Etnppl, Gnai3, Pgcka1, Prkce, Vmn2r73, Kctd12b, Rab37, Prrt3, Six5, Gjb3, Ddx4, Ccdc25, Syt14,
Crx, Gpd1l, Tchh, Lzts2, Zfp449, Erbb2, Vmn2r17, Kmt5c, Ccdc167, Smoc1, Slc25a28, Ddit4l, Il16, Itln1, Pla2g2a, Or5as1, Gm10487, Ece1, Mtmr6, Htatip2, Pnpla3, Elavl2, Trip13, 4933436I01Rik, Lce1i,
Hhatl, Mak16, Endov, Pibf1, Prr23a2, Ubxn6, Gata6, Krtap4-16, Shc1, Scn1b, Or8g22, Slc9a5, Tas2r113, Or52p2, Or2at1, Map3k7cl, Mpdz, Or51af1, S100a10, Cep68, Kynu, Sfxn4, Rpl35, Matn4, Shisal1,
Camk1d, Nisch, Avpr2, Cmas, Sowahc, Psg23, Nipal2, Paxip1, Klk1b3, Ccdc159, Ptk2b, Megf11, Fam219b, Pgrmc2, Fsd1l, Tlcd5, Adcy6, Thoc2, Mcu, Abhd12b, Ceacam1, Nfkbil1, Kiss1, Camk2g, 6430548M08Rik,
Thumpd1, Ms4a6b, Mycbp, Limk1, Def6, Itprid1, Kng2, Gsdmd, Slc23a3, Tiam1, Acbd3, Abcg5, Morc2a, Mrpl48, Tead1, Myh11, Ppp1r9a, Ankrd22, Cst3, Fbxw11, H2-Q9, Apoc3, Gjb6, Prr14l, Capsl,
Insl5, Ppp1r36, Ripor1, Or9a2, Rhox2d, Gm2012, Hsdl1, Smlr1, Rnf5, R3hdm2, Dph3, Trim16, Sorl1, Obox2, Sap30l, Lrrc43, Elmo3, Nudt14, Bpifc, Pira7, Hddc3, Or8w1, Pigr, Gm12886, Mocos,
Cpne1, Nfe2l1, Bnipl, Syk, Ly6g6f, Tmbim7, Galc, Man1a, Scamp5, Mtf2, Gm1123, Ogfod1, Slc22a13, Slc7a13, Msr1, Aasdhppt, Tead3, Loxhd1, Treml4, Max, Prickle2, Taldo1, Or5g23, Gdpd1, Gfpt1,
Grap2, Irs2, Rabif, Pet100, Fbxl22, Pklr, Egfl7, Kcnd1, Nr1h4, Bbip1, Sft2d3, Zfp362, Defb29, Gbp2, Itpkb, Klhl25, Prl7b1, Csgalnact2, Gal3st2c, Maoa, Rars2, Ece2, Vmn2r77, Rims1, Dbnl,
Lrrc8e, Wdr72, Tgif2, Psmc6, Kri1, Myh4, Fam229a, Higd2a, Ro60, Col18a1, Rab5a, Asb7, Sgcd, Ptp4a3, Il25, Kctd14, Spry1, Mdga1, Ckap2, Gpc3, Prss39, Psmd6, Slc16a8, Aldh1a3, Gm13276,
Crygd, Ptpn14, Eif4enif1, Cpne2, Cdk17, Sln, Polr2e, Gatad2a, Fam76b, Ttpal, Arl6ip1, Col10a1, Egln3, Hibch, Fmo2, Ncor1, Gm6121, Tspyl3, Pcca, Gm10406, Il31ra, Rasip1, Pira11, Zbtb47, Rnf4,
Abcc9, Pltp, Cd276, Tnrc6c, Lmbr1, Tlr2, Plekhh2, Trim67, Zgpat, Cyfip1, Mpp2, Barhl1, Poc5, Tmem60, Gm15085, Tcf7l2, Cdc42se1, Entpd2, Thbd, Ufl1, Creb5, Cuedc1, Ankfn1, Pwwp2b, Or5d20,
Dusp4, Calcb, Nfkb2, Cdk9, Vmn1r45, Cbfa2t3, Izumo1r, Lbx2, Defb45, Pmf1, Mageb6b1, Dxo, Rnpepl1, Cdc37l1, Sncb, BC018242, Upf1, Skap1, Magi3, Dnai1, Zfp385b, BC020535, Rexo4, Mib1, Spats1,
Ifitm6, Nceh1, Kat2b, Drc5, H2-Q6, Exd2, Mgat4b, Pla2g12a, Cd81, Snx6, Tmem205, Clasp2, Plcd1, Hk3, Tmt1a3, Mdfic, Itga7, Zfp277, Wrn, Ltb, Bud23, Gucy1a1, Srp54a, Fiz1, Map4k4,
Or6c216, Zbtb46, Eddm13, Rhbdd3, Igsf9, Bricd5, Spint2, Atg16l1, Or5p53, Acsf2, Emc6, Fam43b, CK137956, Ftl1, Foxi1, Odf2, Pirb, Selplg, Clca4a, N4bp2l1, Ido2, BC055324, Ube2e3, AY761185, Fmo3,
Pde4b, Gins3, 1700001F09Rik, Rhox2e, Arfgef2, Synpo, Or11m3, Loxl4, Phf7, Crmp1, Ccl21a, Or55b4, Stra8, Foxr2, Hmga1, Trim69, Myo15a, Prkg1, Sbf2, Plscr2, Foxj1, Fos, Krtap10-20, Rpl10, Anxa4,
Pde8a, Ugcg, Plpp4, Bst1, Glod5, Tlnrd1, B3gnt9, Arvcf, Pkp4, Sertad3, Cxcl16, Rhot2, Ces2f, Clec10a, Sqor, Chn2, Bpnt1, Abcc5, Hipk2, Gm15127, AI846148, Rbm12b1, Mst1, Camta1, Glis2,
Tnfsf18, Cnksr2, Brs3, Trim36, Ap1g2, Rhox2a, Arfgef3, Hmga2, Otub1, Lamp1, Ghrl, Gpsm3, Taar1, Col20a1, Zfp282, Slc31a1, Zmiz1, Amy2b, Ppm1m, Plekha1, Ppara, Nanos3, Stac3, Nt5dc3, Fndc3b,
Alg3, Cyp3a25, Zfp7, Lemd1, Krtap16-3, Slc9a3, Hes3, Pdcd7, Ipmk, Cxadr, Vmn1r235, Kcnj5, Romo1, Zcwpw1, BC051142, F12, Hdac2, Setd5, Zc3h15, Cnot2, Mettl28, Myct1, Slfn2, Slc26a5, Spmip11,
Col4a4, Aacs, Nfxl1, Or5ac25, Pdik1l, Cdc42ep1, Ctsb, Obi1, Tbc1d14, Ctxn3, Nudt8, Spint1, Raf1, Cox8b, Oxct1, Klra8, Nacc2, Dbf4, Ankra2, Tnfrsf23, Kif15, Cxcl13, Acat3, Synj1, Olfml1,
Lcp2, Nkx1-2, Cacna2d4, Pign, Klf12, Uts2b, Snap25, Shoc2, Relch, Slitrk6, Aif1l, Tmem120b, Glrx5, Copz2, Pax1, Trim17, C2cd4a, Fam241a, Etnk2, Klf14, Opalin, Ldha, Cks1brt, 4933402N03Rik, Krt72,
Arhgef6, Or10q1b, Arhgef2, Vmn1r67, B230217C12Rik, Vps35, Gabrg3, Serpinb3b, Tmem54, Camk2a, Dnajc5b, Erc1, Taar8a, Arl6ip4, Trpm7, Cd151, Slco1a5, Rack1, Abi2, Ccdc117, Spsb4, Ehf, Vmn1r51, Adh5, Aldh1l1,
Adam11, Dmbt1, Sirt1, Nfatc2, Serpinb9c, Lins1, 5031439G07Rik, Gm21953, Ifna16, Rbm12, Sucla2, Sat2, Doc2b, Tmem92, Actr2, Dusp15, Lrrfip2, Pla2g12b, Mib2, Rbp2, Kcnt2, Gm13043, Slitrk2, Or7c74, Rdh19,
Braf, Timm9, Cdh2, Camkv, Rsph1, Rnh1, Prpf40a, Akap7, Nudt9, Limk2, Rhox2h, Txn2, Aldh4a1, Tsr3, Garin1a, Cetn4, Lgals1, Zfp385a, Ei24, Tchp, Tns4, Alg9, Bag5, Brca1, Aebp2,
Oga, Cybrd1, Btg1c, Myod1, Nfkbib, Tmco6, Lce1g, Tnfsf13, Rtraf, Hoxa2, Trim10, Zscan29, Sspn, Nol4, Ankrd6, Capn1, Or51e2, Ubxn8, Tmem212, Or4d5, Nhs, Cd1d1, Tbc1d12, Slc10a7, Flywch2,
Srgap3, Ythdc1, Ficd, Nr6a1, BC100451, Tert, Spag9, Pitpnb, Zfp24, Mlxip, Or52ac1, Ndrg4, Nudt4, Pik3c3, Ntrk1, Rgs9, Ppp2r5c, Rab35, H2ac23, Odad3, Tnip1, Defb11, 2310009B15Rik, Plk4, Kcnn2,
Rnf123, Fscn1, Cd320, Cdh22, Gm10230, Clec4g, Dnmt1, Pdzd11, Sorbs1, Tmt1a2, Abcd3, Nbeal1, Krtap9-21, Zfp334, Cd300ld4, Myl4, Coro2a, Rex1bd, Cxcl1, Hspbap1, Itpkc, Srebf2, Vcf2, Rrp7a, Cbx8,
Atp6v0e2, Celf5, Mtx2, Zfp867, Tjp1, Tsen54, Pigw, Tsc22d1, Hdc, Creb1, Pth2r, Mau2, Scn8a, Cntnap2, Spem1, Pira2, Eif4a1, Cimap1c, Purg, Pgap2, BC032203, Gm14525, Il7r, Tssk1, Fmnl1,
Prss37, Sfr1, Wnt7b, Nmnat1, Ifit3, Traf3ip2, Mybph, Parp10, Commd4, Pnpla2, Slc22a19, Klc1, Vmn1r76, Otc, Arhgap36, Aadacl4fm1, Foxn3, Cd96, Or51a10, Psmb10, C1ql1, Ankrd33b, Krtap4-2

Gene list: REL (mouse)
